Kinase: KDR (kinase insert domain receptor)
Organism: Homo sapiens
Source: KEA3, PhosphoSitePlus 2021 library
Content: substrates from PhosphoSitePlus

Substrates (2):
KDR, PFN1
